Organism: Homo sapiens
Source: Enrichr library HuBMAP ASCTplusB augmented 2022
Set type: marker genes of a cell type
Resource: https://hubmapconsortium.github.io/ccf-asct-reporter/

Genes (103):
ABCC6 ABHD18 AGO3 AKAP13 ALG11 ALG14 ALPK1 ANKRD44 ARIH2OS ARSG BAZ2B C9orf85 CA5B CCDC170 CCDC90B CD36 CDKAL1 CEP162 CEP43 CEP83 CLEC2D CLN5 CORIN CYB5R4 CYP20A1
DRC8 EFHC1 ELF2 ENTPD1 EVI5 FAM151B FAM76A GABPB2 GANC GPATCH2 HOOK3 HSPBAP1 INTS6 KCNE3 KDM5A KLHL6 LINS1 LOC105369818 LOC105370019 LRCH3 LRRC57 MCM9 MDM4 MIA2 MRE11
MTO1 MYO1F N4BP2L2 NFX1 NRDE2 NUBPL PABIR3 PBLD PCBD2 POC1B PPIP5K2 PTPN7 PUS10 PXMP4 RHOH RILPL2 RP11-286N22.8 RP11-849H4.2 RP3-449O17.1 RSPH3 RSRP1 SCIMP SDCCAG8 SETDB2 SLC35A3
SMAD2 STK3 SUMF1 TAF8 TBCK TCEANC TCEANC2 TET2 THADA THAP6 TMEM67 USP15 VPS13B XPNPEP3 ZBTB25 ZBTB43 ZNF225 ZNF268 ZNF280D ZNF333 ZNF426 ZNF44 ZNF487 ZNF527 ZNF557
ZNF564 ZNF674 ZNF765

Gene set: Exc L5 FEZF2 RNF144A-AS1 - Brain
